forming
Homo sapiens, Harmonizome dataset GeneRIF Biological Term Annotations

Set type: biological term
Association: gene-biological term associations from literature-supported statements describing functions of genes
Measurement: association by literature curation

Genes (373):
CXCR6 CCL2 PKP3 MAP4K2 MIR21 WDR83 CXCR2 BTF3 RPS7 PTMA TPR XIAP STIM1 GJA5 UBC MIR34A RXRA BAIAP2 CDC42 HCRTR1 ATF2 GPHA2 CHMP4B CCL20 AGO2
IGF1 MDM2 VCP TRPC4 TRPC6 ITGA5 RELA KISS1 CRYBB2 BACE1 PIP4P1 MUC16 CAV1 UPF1 CCL4 CD34 PAWR CDC50A EMILIN2 FNBP1 PRMT7 AURKA SUPT20H MLANA PELP1
CRYAB IGFBP3 GJA1 KNG1 TP53BP2 STAT6 CFLAR SNX18 PKD2 POLG TNFRSF13B LONP1 UBN1 MSTN BCL2L1 IGF2R NR3C1 CHPT1 TXNRD1 HNRNPA2B1 ICAM3 ABCB5 MAPK14 SLC10A2 QKI
APOB ATP5IF1 NFKBIZ CBX5 PTGIS PTBP1 TNFRSF10A DHPS MED25 H2AX SERPINE1 CD3G UBQLN2 TLR2 PRDM2 RILP CNR1 PRKAB1 MIR196B PLCB3 MYC MMP9 EBF2 TGM2 CHUK
HSP90AA1 DLG1 MAPKAP1 PRPH MPP3 DDX20 RAMP1 PLAT TRIM13 IAPP HNRNPA1 NRAS CDH5 F2 CDK5 TP53 ADRA2C SCO1 KIT APOBEC3G CDH1 FANCG THBD NFKB1 TRNT1
PKP1 TUBB2B HP MAPK8 LCN2 NEB TRPC3 CEP55 CAMKK2 H2AC20 CTNNB1 HDAC2 SLC22A4 IKBKB NEWENTRY HBB SCT ADRA2A GRN F3 CLIC1 SIN3A GABRG2 INHBA JAG1
TTR SELE SRP72 GLI1 KCNH2 UNC119 GBP1 RPN1 AIRE CTSG CCT5 SPTA1 AIP LGALS3 PIM1 DCAF1 TRAF2 ADCY6 SELP BRCA1 TNF AXIN1 BCL2 PDGFB COX17
TAS2R1 F13B HSD3B1 SMN2 LMBRD1 SPG11 TRPC1 PRNP SNCA ATAD3B APOE FCER1G HCCAT5 SMARCC1 GJC2 HDAC1 CDKN1A AGT TNNT2 MED28 MAD2L1 CHD4 CCL19 USP7 DDB1
GJB2 IL37 CDA PLEKHA8 TERF1 SST IL18 WASF1 GFAP SFN SOD1 MET PARK7 CBL AKAP5 TRIM27 MAPT CXCL12 C8A ZFYVE26 PKD1 ANGPTL2 PDCD10 RAB7A FOLH1
CCT4 GJC1 DIAPH1 TNFRSF8 RUNX2 CFTR RYR3 HOXA9 UBQLN1 ATAD3A TUBB1 FANCA PLAUR VWF FLT1 SLC22A2 LDLR RPS16 CD44 E2F1 TARDBP CXCR4 IL18BP CCL18 APP
MUC2 PLA2G4A PTH1R CYP3A4 STX1A CAMP AGO1 F7 AP3D1 A2M KRT7 BAK1 JAK1 MUC1 CEBPG SP7 ZEB1 NODAL GJA8 XPO1 UPF2 KRT13 MICB EPHB4 PDZK1
CC2D1A ANXA2 CENPA CASP8 HCRTR2 UNG SMARCA4 REG3A TNPO1 EZH2 FURIN BIRC3 CRIPTO ADCY5 OPHN1 CLASP2 CRACR2A ITGB1 KRAS NUPR1 MAP3K5 MLEC TERF2 PTEN CLDN5
STYK1 TRPM2 RAB34 APOA1 PIK3R1 MYCN ATG9A IFNG HIF1A CDYL GSTP1 CD3D PURA VCAM1 CLASP1 SLC15A1 SOX9 AR EGFR NOD1 STAT3 BMP7 CADM1 NFIA PROC
F8 S100A6 G6PC1 CASP3 AP5B1 PTK2 YY1 CTNNBIP1 DES NPM1 ROCK2 NTRK3 LGALS1 TUBB4B UBE2L6 VDAC1 KLK3 KDR TRAF3 ADAMTS9 ZFP36 STUB1 SNAI1 PROM1 ABL1
HDAC4 SQSTM1 DDB2 CBX2 WNT1 SNAP25 MIR1228 MMP2 ABCA1 DCAF6 INSIG1 FKBP5 DDIT3 TRIM5 RPA1 NT5E FN1 IL17A MPG FXYD1 IFT54 TRPC7 NHERF2
